Organism: Homo sapiens
Source: miEAA, GO Annotations indirect mature

microRNAs (120):
hsa-miR-4668-5p hsa-miR-4269 hsa-miR-4668-3p hsa-miR-181a-5p hsa-miR-4441 hsa-miR-548c-3p hsa-miR-7113-3p hsa-miR-548x-5p hsa-miR-484 hsa-miR-642a-3p hsa-miR-6852-3p hsa-miR-92a-3p hsa-miR-6867-3p hsa-miR-3163 hsa-miR-6715b-5p hsa-miR-548h-3p hsa-miR-153-5p hsa-miR-593-5p hsa-miR-6754-5p hsa-miR-3153 hsa-miR-6778-5p hsa-miR-26b-5p hsa-miR-6739-5p hsa-miR-6733-5p hsa-miR-4795-5p
hsa-miR-548am-3p hsa-miR-548ae-3p hsa-miR-1233-5p hsa-miR-302b-5p hsa-miR-575 hsa-miR-548aj-5p hsa-miR-188-5p hsa-miR-335-5p hsa-miR-650 hsa-miR-186-3p hsa-miR-23a-3p hsa-miR-6499-3p hsa-miR-548bb-3p hsa-miR-6509-3p hsa-miR-548ah-3p hsa-miR-141-5p hsa-miR-194-3p hsa-miR-4262 hsa-miR-181c-5p hsa-miR-26a-5p hsa-miR-5685 hsa-miR-1827 hsa-miR-4330 hsa-miR-500b-3p hsa-miR-340-5p
hsa-miR-4693-3p hsa-miR-181d-5p hsa-miR-181b-5p hsa-miR-548aq-3p hsa-miR-218-5p hsa-miR-3183 hsa-miR-4465 hsa-miR-5190 hsa-miR-3912-3p hsa-miR-6733-3p hsa-miR-548ac hsa-miR-3124-3p hsa-miR-1297 hsa-miR-335-3p hsa-miR-127-3p hsa-miR-4639-3p hsa-miR-23b-3p hsa-miR-23c hsa-miR-4692 hsa-miR-6734-3p hsa-miR-548d-3p hsa-miR-338-3p hsa-miR-548f-5p hsa-miR-767-5p hsa-miR-4436b-5p
hsa-miR-9500 hsa-miR-211-3p hsa-miR-130a-5p hsa-miR-302d-5p hsa-miR-651-3p hsa-miR-5010-3p hsa-miR-193b-3p hsa-miR-4676-5p hsa-miR-548aj-3p hsa-miR-654-3p hsa-miR-3919 hsa-miR-6866-3p hsa-miR-2113 hsa-miR-7847-3p hsa-miR-6794-3p hsa-miR-19a-3p hsa-miR-4469 hsa-miR-4685-3p hsa-miR-548z hsa-miR-6826-3p hsa-miR-6777-3p hsa-miR-548j-3p hsa-miR-3612 hsa-miR-4443 hsa-miR-4690-3p
hsa-miR-6769b-3p hsa-miR-3613-3p hsa-miR-769-5p hsa-miR-4514 hsa-miR-431-5p hsa-miR-3909 hsa-miR-4711-5p hsa-miR-5088-3p hsa-miR-4723-3p hsa-miR-4270 hsa-miR-642b-3p hsa-miR-6776-5p hsa-miR-548p hsa-miR-548g-5p hsa-miR-7111-3p hsa-miR-4742-5p hsa-miR-4756-3p hsa-miR-548x-3p hsa-miR-4287 hsa-miR-877-5p

microRNA set: alpha-2A adrenergic receptor binding (GO:0031694)
